Organism: Mus musculus (genes given as human orthologs)
Source: Harmonizome dataset ChEA Transcription Factor Binding Site Profiles
Set type: transcription factor binding site profile
Association: gene-transcription factor binding site profile associations from low-throughput or high-throughput transcription factor functional studies
Measurement: association by data aggregation

Genes (1848):
AP3B2, B3GNT1, G3BP1, AUP1, EGFR, SSH2, NME6, TAS1R3, MIF4GD, DAP3, CARS1, KCNK12, SLC6A19, ATRN, TPT1, SLC35F6, PPP1R3F, FAAP100, DAB2IP, ELF3, SLC16A3, ECHS1, TSSK2, SEPTIN7, EFNB3,
HOMER3, ATP2B2, TRIM17, SESN3, NAP1L4, TAS2R13, GALK2, DHH, HSPA12A, LPIN1, IGFALS, CST3, ZNF488, TLE6, DGKZ, DDAH1, REX1BD, FIS1, RASAL1, SLC35H1, SELENON, RBSN, PDX1, NUCLEOLIN, ANKRD10,
IGSF11, SLC5A11, MXRA8, YWHAG, BGN, CD248, TNFRSF13C, YJU2, CDC42EP4, FOXD2, MAN2C1, SLC43A2, SYNCRIP, DEDD2, RFX1, MAOB, UBE2H, SPHK2, PKP3, POLE2, PPARA, ARHGAP26, KIAA1191, PSMC3IP, SERPINB6,
CACFD1, COL14A1, ART4, GJB5, PALS1, KEAP1, INHA, UPK1A, LYSET, TXLNA, TCF3, LCK, PTPRR, FBLN2, PKN3, NABP2, CADM2, GALNT14, DNAJC4, SFT2D2, RAB11FIP5, TRIP6, CRYBB3, GPR139, WNT2,
GABRD, PDZD7, NUDT19, LCN9, DCUN1D1, CTSK, RELB, CENPT, CAMK2A, TSPAN32, BARD1, TUBB2A, COL1A2, NDRG2, OTUD5, MAP2K7, CDC42SE2, PCDH1, SS18L2, PTGIS, GLP1R, HVCN1, PTP4A3, GPC4, KCND1,
NUTF2, ECHDC2, GATA6, MRPL37, CKAP4, ADAM15, PLEKHF2, FOXF2, SEMA6B, MEDAG, PROKR1, PITX2, NRTN, KDR, KIAA0513, HOATZ, RIMS1, CANT1, UBN1, HSPA4, LCN10, HSPB6, LRRC20, SOX7, TMEM25,
LRRC45, SOX15, MPPED1, YIPF3, KIAA0930, NOP9, ABHD18, HIPK1, RABL6, TRIOBP, CPNE4, KIRREL2, MYL6, EFHD2, LTA4H, NPY4R, CA4, EIF4H, RUSC2, TERF1, CACNA1C, EIF2S3, HES5, MXD4, PTPRU,
LCMT1, ARPC5, NSMCE3, CACNA2D4, ACBD4, MYL4, SSTR5, HMOX1, MYH7, TMEM176A, CLDN15, SRC, TNNT1, LIN7B, ABTB3, BRD9, DNAJC14, ODC1, C19orf67, ADCY7, PDXK, SLC37A3, FIGLA, LAPTM4A, EVL,
GRIN2C, CNIH2, CERS4, EGFL7, ANKRD24, C1QC, OTOP2, ATP6V0B, KLK8, FLT1, CNNM4, LGR5, MCOLN2, LDLR, SLC31A1, ARFGAP3, OPRK1, DEPP1, ERG28, ATF7, ESPN, TMEM82, ADGRE5, IGFBP5, PCDHA11,
SLC25A34, VIPAS39, CPEB2, SPG21, GSK3A, TPSG1, CSTB, USH1C, SIN3A, CREB3L3, KCNK9, ARHGAP27, PRAG1, MSH5, SSC5D, UBB, LY6G5B, RAB18, CCHCR1, CAPG, CYP1A1, PCDH7, CNOT6L, ILRUN, TIMM10B,
CMTM5, CSRP2, REXO2, PDK4, HNF4A, LSS, CYP1B1, RPL13A, TSC22D4, TMEM79, VSTM2L, TCF25, TRIM3, POU2F3, BANP, FLT3, YBX3, USPL1, DAP, TMEM140, KIF5A, PI15, FOXA3, PAK3, KRT79,
NXNL2, LEMD2, MFSD11, CEP85, WDR75, TBL3, GRINA, PPP1R12A, PIGM, DNAJB8, KCNA6, PNKD, COPZ2, TAC4, MRPL4, PTGFR, PYCR1, SUFU, SF3B5, SLC22A8, FCGRT, TYRO3, PCCB, SIX6, RAB43,
TRIM65, ADAMTS2, ICAM4, CFTR, NOL9, ARF4, ABLIM2, APOC2, PDHA1, SIGIRR, WTIP, TACR1, CAST, PCMT1, ZFP82, PITPNM1, CD72, EPHB2, HOXA5, APOC4, TPSB2, ERBB3, BNIP3L, KISS1R, TAF6L,
OTX1, RARG, SNTG2, SCD5, CXCR3, ZNF595, HSF4, PDCD2, PFKFB2, MKX, TBX1, BAIAP2, PGF, PHF19, GFPT2, IFNA2, GRHPR, PDLIM3, STX12, CIB2, HLA-E, POLR2B, TMEM119, SRD5A2, TMEM80,
CFAP300, DDR1, FGFBP3, PNOC, NFASC, ITM2C, DNMT1, C1QL4, SH3BGRL3, SEBOX, ZBTB41, SIVA1, EXOC7, TMC6, SAA1, ANKRD39, UBL4B, DICER1, TEF, PFN3, VPS13A, INPP5E, KCNJ5, STK10, LDB1,
FBXO2, ATP7A, F10, KYAT1, DUSP28, PODNL1, PALM, GRK1, COL13A1, PADI3, ALDH3B1, COASY, CARD14, POU5F1, TRIM75, LDHAL6B, FJX1, STIM1, ZSWIM1, CA9, RPRM, KLRB1, ASIC2, SULT4A1, SOD3,
HEY2, SMARCD2, MAP3K3, PXYLP1, SPIN4, APEX1, FSD2, PEX2, ACRBP, PTGER2, SLC35F4, LIM2, MBD6, MMRN2, EXOC3L4, DMRTC2, ZFTA, GNG13, ATG2A, ZNF12, FEZ2, FAF1, NRK, FGF11, DUSP6,
CCR6, PLPP7, CLDN12, NET1, WDSUB1, AARS2, SNAP29, SARDH, INCA1, OS9, OTUB2, CLSTN3, SMARCC1, BAD, LRP12, RRP1, SH2B2, EFEMP2, EPHA4, ID2, SMNDC1, NHERF2, ZNF705A, CUL4A, GUCA2A,
SGCD, OR51E1, PPP1R1B, IGSF1, PADI6, DCXR, PODXL2, COL2A1, CPNE7, TMEM161B, NKRF, MTA2, TMEM106C, THBD, NAGPA, FXYD6, ABLIM1, RHOT2, CRYAB, GPR101, LYZL6, IMPA2, DMPK, CYSRT1, TWSG1,
FANCG, TREX1, OPTC, PSMA6, PLEKHA6, PACSIN1, TGFA, GNAZ, C11orf65, GPR119, CSNK1E, DMTF1, GHITM, AMOTL2, MGAT4B, SPATC1L, ADPRHL1, MAMDC2, FOSL1, TLR2, HMGB1, LMTK1, DPM3, WT1, ZNF521,
CA3, PGGT1B, HOMER2, PLCH2, HGFAC, STX17, OLFM1, CANX, CDK10, TOP1MT, GNG7, NUDT16L1, ADCYAP1R1, CHGA, ODAD1, U2AF2, GTSE1, FOXP3, PCOLCE, NISCH, MIXL1, GGTA1P, TRAPPC2L, MPC1, DGCR2,
GRIN2A, SDCCAG8, ISG20, XYLT1, SNAP25, TRPM2, FOXH1, RNF150, GMDS, SLCO5A1, TBXA2R, RUNDC3B, ABR, PPY, GPRC5B, OTP, DNM3, CSNK1D, RHBDF1, PAPOLG, ACVRL1, TRMT44, B3GNT3, TNFRSF25, CD7,
GPR108, SPSB3, NOPCHAP1, TRPC4, GYPA, ID1, NIPA1, WFIKKN2, RGS20, RCOR3, PPP1R1A, F12, HARS2, COL5A3, RASSF7, ENKD1, PPP1R14C, CELSR2, MAP3K2, SHOC2, FSTL4, MMP11, ASB16, RNF128, C6orf47,
STUB1, RIPPLY3, TSR1, RNF141, PRKCD, S100A16, ENPP7, TSPAN3, SURF2, SIX1, NEBL, PTF1A, ELL3, ASB3, HS1BP3, TMEM135, CORO1A, SLC7A2, GPD1, EXT2, GLRX3, SLC25A14, BSCL2, PTPRT, RINT1,
H1-8, BTBD10, ECEL1, AATF, SLC16A11, AQP6, KLK9, SLC22A12, FGFR3, GRID2IP, FGF20, TMEM54, GATAD2A, VEGFB, RPL7A, C11orf68, ASTN2, OSM, KCNH3, RAB27A, SLC8A2, WNT7B, SENP5, SGPL1, HERPUD1,
SYNC, UQCC2, IL15RA, CNOT9, SLBP, DUS1L, MDFI, CD300LB, UBE2L6, ERGIC2, CCDC102A, NELL1, LCP2, ZFYVE16, TMEM41A, PAXX, POP7, SPARC, NGLY1, OPHN1, SMOX, ZC3H3, FGFR1, ALK, PCNX2,
CYP27B1, SH2B1, SYT5, SERPING1, ARHGAP10, POLR1E, SPHK1, MRPS9, CRIP1, PPT2, ECE1, RPS6KL1, OTOS, PTPRVP, NHLRC1, FZD8, ACTN1, FBXL15, TSC22D3, FOXE1, CADM4, OR13C8, NPR3, NR1H3, RASGRP1,
PANK4, TCF20, ASIC3, DPAGT1, SLC29A2, FOXP2, RSAD2, BLOC1S6, EPO, TMCO1, LHX8, SMIM5, CORO1B, DTX4, LTBP3, GSK3B, SDK2, EHF, FKBP3, PRPF39, PPP1R15B, PAICS, MTA3, TAF9, LCN12,
FBXO25, CCND1, BCORL1, PRKDC, STX5, SLC25A26, SPNS1, CAPN6, NRIP3, TNNI2, RING1, COMMD2, PTTG1IP, PXN, OXCT1, EFS, SLC6A1, PIGB, PNPLA1, CERT1, ACYP2, SYPL2, MEX3A, SKI, TH,
PLSCR3, MAGEE2, CALCOCO1, BCL9L, DCTN1, DYNC2LI1, NEU3, BMP7, PSPN, CACUL1, VCL, SLC1A5, BRME1, NT5DC3, RANGAP1, LONP1, ANKZF1, GPR132, TMEM38A, DPH5, IL2RG, NPLOC4, KCNMB1, LYRM1, HEXIM1,
RHO, SLC6A9, CHD9, DUSP12, MAF, PDGFRB, ADGRG1, KREMEN2, MFAP4, STPG1, INKA1, OGFR, HOXA6, DEFB126, KCNJ11, TPBG, ZDHHC8, IGFBP4, NF1, CCN2, TNFAIP3, WWC1, GALNT9, EEF2K, MAPK8IP3,
ZFYVE19, GP9, TMEM26, TNNI1, GRWD1, MYDGF, EMP3, PERP, SORCS3, IRX2, ITM2A, PGBD5, CDT1, MAPK8IP1, CCDC59, SAPCD1, CFL2, MPG, KIF2A, B4GALNT3, PREPL, SPTBN1, SH3BGRL2, SMG7, FXR2,
BAG3, HOXB1, CIC, VKORC1L1, ADAMTS10, PAQR4, PI16, RP2, CEP55, SDF2L1, CBX5, ADSS1, CCND2, ARHGAP8, BNIP1, CENPH, TOR1A, NRDC, LBP, CTTNBP2NL, NFKBIE, P2RY4, SAP130, ESRRA, TNFRSF12A,
IL22RA1, PDK2, SULF2, SLC19A2, RAB27B, SNAI3, TIAM1, NFIL3, NUDCD2, TRIM69, TNF, FGF19, CIMAP1C, SDAD1, GOSR2, DNAL4, PISD, PNCK, CIRBP, CA11, ZDHHC16, PRKAG1, PA2G4, LRP4, CFI,
ELMO2, IL25, NCF1, SOCS3, SLC35F1, MORF4L1, ARC, RDH11, ZNF449, TANGO6, EPHB4, CUEDC2, NAA38, FBXO6, CA5A, VAMP5, PPIF, SRGN, MAP3K21, CACNG1, JAK3, LIF, DGKB, ACTB, IL11RA,
CTDSP2, NIPSNAP3A, CRABP2, FGD6, SYT14, KRTCAP2, GPX4, CLCN6, LEP, RIN1, ARHGEF6, ZNF213, GRK3, TEX22, HDIP1, NUP43, SYNE4, NCF4, SLC12A5, TPD52L2, NOL3, TSSC4, PITPNA, PTMS, GRPEL1,
PADI1, DDX20, CTSF, GAB3, MRPS14, SEMA6A, LCORL, MVP, PTRH1, CRELD2, CALM1, MAP2K2, TMEM234, KCNG4, CLDN11, CLDN23, SLC30A9, GALNT10, BSND, IDI1, DNPEP, NXPH4, IL4R, NECTIN1, PITPNM3,
IZUMO1, INKA2, SLC30A1, CASP8, TBC1D14, BNC2, PRKAG3, KIF9, FUT7, HCFC1, BAHCC1, LSP1, MOGAT2, EIF5A, GOT1, NXF1, PELI3, CRIP2, PLS3, PAWR, RNF224, GOLT1A, OR51B6, NEUROG3, PAGR1,
YRDC, SLC22A7, UNC13A, HCFC1R1, DOK7, KMT5C, AQP9, CLTRN, SYT8, CD5, SLC13A5, AP1S2, SLC44A4, CHAD, EPHA6, HSD11B2, ST6GALNAC3, KRT222, DNAJB3P, AFAP1L2, TRPV1, AIFM3, ARRDC1, DPH2, OARD1,
COL12A1, DLGAP4, HLA-DQA1, ST8SIA6, RPAP1, TYW5, NKX2-3, SCN3B, UFL1, NCAPH2, POLD4, TOP2B, ST8SIA4, AHDC1, PGPEP1, LRRC40, LINGO1, PTPRE, TSPAN6, INTS11, SLC29A1, PDLIM4, DNAJC12, CLDN8, DNAAF19,
CHUK, CDH16, RAB40B, RAMP2, MCCC2, ZBTB48, SHD, TM7SF2, ZNF692, HAND1, RAB40C, TEKTIP1, ATP5F1E, GRIN3B, SC5D, CCNF, RNF170, MLX, SERF2, MUCL3, SEZ6L2, GNAL, SLC3A1, SEC11C, EML3,
AFG3L1P, HMGN2, SPOCK3, MEX3D, FBN2, SLC25A39, CAD, ZNF471, PDCD7, ZDHHC9, CSNK2B, MTARC2, ZNF208, SCX, RDH5, ZFYVE21, ADAM2, EPHX2, CAPN1, PCYT1A, ASB1, VGF, NDUFS1, EPHX1, MED12,
C1QA, SVEP1, HRK, CLDN4, CCT6A, LEFTY1, ELF4, ATP4B, COL4A3, FOXL1, PNMT, TSPAN10, PLEKHA2, PCF11, PRKCI, SEC22C, AP4S1, ITGA11, SKIC8, SMAD4, CMTM8, AMFR, CD99L2, PDRG1, FMN1,
CRYGC, SCTR, SYT1, CACNB3, COX19, C16orf54, KCNK15, HRH3, PTGDS, SLC33A2, LOC100652824, THSD7B, IKBKG, CTTN, DSG2, KLRG1, SLC26A11, OR51D1, TGFBI, GGNBP1, KRT17, ESR2, MUC5B, FLT3LG, ATP1B4,
PANK1, BRD2, RELCH, RIMS3, CROCC, SLC2A1, GPSM1, PPP2R5B, DMAC2L, RPS6KA1, KREMEN1, RPS11, ABCC1, UBL3, COL11A2, NUDT8, ELAVL4, RTP4, SLC24A1, ASPH, SERPINE2, XAB2, AVIL, ZNF250, RGCC,
CDH23, RPS6KA2, CCDC9B, NUDT1, CPLX2, ACTRT2, SLC22A20P, ARNT2, RASA4, FGF13, ASPHD2, CAV2, GNB3, BRCC3, RASIP1, PLXNA3, ST8SIA3, NUP98, SLC6A6, SEPTIN9, IRAK4, PAQR8, CACNB1, NIP7, WDR45B,
MYEF2, NUP62, REPIN1, DLL4, NARF, BBX, PIK3R5, PDLIM2, DAGLA, APOC3, GPR20, MICALL2, ACHE, CD163, CNN2, DIRAS1, CTSD, ALG1, FANCD2, MGAT1, EXOSC9, RREB1, GPR137B, CLEC14A, DKK2,
TEDC1, CRTC1, RCOR1, RAI14, TMED10, DYNC1LI1, ADISSP, ADAMTSL2, GATA1, GPR158, NUP50, VGLL2, TCAP, FOXA1, VWF, NDRG4, TSPAN11, CEP95, RHBDL1, CHRNA4, AIFM2, CYCS, STXBP6, TRIM14, NR1D1,
NDUFC1, AVPR2, CLN3, MEF2B, FZD5, TSPYL4, GYS1, GDF7, INTS14, NDUFB3, NUDT18, EIF5B, LTA, MYBPC2, NOL10, AANAT, PNMA1, TBKBP1, ZBTB7B, LOC102723545, SLC12A6, SESN2, IL10RA, RCCD1, TMEM239,
MFAP2, FNBP4, ASIC4, LRRC24, D2HGDH, SEMA3B, AARSD1, GZMM, NBL1, PTPRCAP, CLDN10, IL17B, JPH3, CHI3L1, ALDOA, BRAP, NSUN2, H2AC14, TMEM88, PJA2, WDR72, ETNK2, UROC1, SLC39A3, MIPEP,
ZNF687, NCOR2, ADCY1, XPO6, ORAI1, GPSM3, TMEM127, MYOM1, SLC6A3, GALR3, ATRAID, ENTPD2, UBE2Z, RBL2, CEP15, PAX6, AQP11, EFNA1, TCF7, TMEM175, EPB41L1, SEC24B, PPP1R14B, EID3, RAPSN,
AZI2, MYBPH, PAX4, TRIM45, RHOJ, SCG5, FBXW5, TEPSIN, CPT2, BMP4, SCNN1A, PLCXD1, KCNH2, MCM2, PNPLA2, ZNF367, STK26, AP4M1, CTH, SPEG, SOX5, HENMT1, MECR, MDK, ISLR2,
ELK1, CYFIP2, NAPRT, TRPA1, TSPYL2, GDI2, STK11, CHRM4, MAPK4, AKAP1, MIDN, RHOT1, IFIT1, CTDSPL, TIPE1, SIPA1, TSPYL3, FAT4, ZBTB39, SETD5, CAPN9, PPP1R10, TRAPPC3, PPIL4, BNIP3,
SMC1A, SUMF1, WIF1, ACAD11, TCF15, BRMS1, RHOQ, MAP1B, RYR1, TEKT3, COPS7A, CARF, GRPEL2, DCP1B, NIF3L1, MTRF1L, BIRC3, XPR1, LRP5, UBA52, KY, GLT6D1, ZFYVE27, SOHLH2, PCP2,
DENND4B, CPLX3, KCNIP3, FBXL8, TBX18, MAFK, ALKBH7, CRELD1, COX14, ABLIM3, ADAMTS16, CPNE6, PTPA, LTV1, RBL1, CHRNA7, PPP1CA, FTO, SNAPC4, ATG101, CA8, ZBTB9, SEC61A1, ZNF768, MOSPD1,
KRT81, PLS1, NR2F2, CCDC38, CATSPERZ, NYAP1, LIPE, TIMM13, RELL2, ZNF583, QRFP, CLEC4M, GMPPB, HDAC5, ZFP57, PDK3, MANEA, ZMIZ1, EHHADH, NDRG1, ZFP36L2, CLDN19, CEP83, KLHL5, HAPLN3,
TMEM125, MCPH1, RFFL, NPY2R, SLC6A4, TALDO1, ADAMTS20, FGF1, MAP7D1, KIAA0753, ALX1, GALNT15, DMWD, WNT2B, DLGAP1, BCLAF3, TRHDE, GALNT18, EMID1, PTGES2, RALY, RACGAP1, RBX1, MYO7A, GAL,
GLI3, RNF126, RNF123, ICE2, FOXJ1, SUPT16H, AKT2, CYP2S1, ARHGEF10L, SLIT1, PKP1, GJA3, NT5E, FOXI1, MBIP, GDAP1L1, SCN5A, PEF1, KIAA0319L, IRX5, GC, SND1, ISCU, MB21D2, ACAN,
ALOX12P2, FOXN2, TSPAN2, RRAD, NUP188, ATP9B, GK2, ICAM1, AGBL3, EMC4, TRAFD1, WASF3, AK3, TRPT1, BCAT1, SLC24A2, CUTA, TAC1, IL18BP, VWA7, TNFAIP2, FAM174C, PLEK2, FASTK, AQP7,
MAPK8IP2, UCKL1, CYP1A2, TMEM154, TACC3, SAMD4A, DBP, TXNDC17, PUS7, BLOC1S1, CEP19, DOCK4, SUSD2, KIF3C, AMIGO3, HPN, DLD, RNPEPL1, RAB33B, PRPH, CYP4F8, JOSD2, MEGF10, METTL24, DCTN5,
JAKMIP1, LRRC59, RMI1, IER3, RNMT, FASN, NAT14, NELFE, KCNC3, WEE1, DPP6, UNC93B1, DAXX, SLC34A2, HOXC4, ACAA2, ANAPC2, SH3PXD2B, MED1, TSSK3, NDFIP2, NSL1, ADRA2C, FKBP2, IQCC,
ALLC, CAMK2D, GNG2, SOX8, TCP11, PPP2CA, RIMOC1, ILF3, SLC25A16, MRPS15, ASPNAT, COMP, NXNL1, HLA-DMA, GPR146, SNX19, SBSN, C1orf174, ARK2N, MEF2A, RSPRY1, TAGLN2, CNOT8, SRRM1, SIRPA,
MERTK, CSDC2, SPSB4, ACVR1C, AK1, MEA1, KRT18, SCRN2, CCDC40, DUS3L, STOML3, PRDX3, PHOSPHO1, AMDHD2, MAT2A, ICAM5, NTHL1, TMEM9, TIGD3, GSS, MRGPRE, TTC5, RUNX1T1, SNX8, MYO5A,
ANKRD6, DAPL1, SLC4A4, SHKBP1, LCN2, BCOR, LRRC27, ADGRL4, GTF3C1, TBC1D15, DCSTAMP, PRSS23, DPT, RHOF, ARX, SSR4, RAB3A, POLI, ACOX3, CAPN10, PDE4A, WNK4, NEFM, PIGZ, PLSCR2,
TRIM25, GPM6B, ZIC5, TBX10, SOCS4, FBXO36, MYL6B, C14orf93, GPR35, GALE, SLC2A12, ATP8A2, LSAMP, PDGFB, LRTM2, NDUFS4, CLIC3, KCND2, CIAO3, MND1, VPS33B, CDK2AP2, SUMO3, SELENOW, RNF207,
RCC2, RBP1, TBCB, PTGFRN, DNAI1, CYBA, ANXA6, THYN1, FOXL2, CYP11B2, HES7, ERCC8, PFKFB3, HSD3B7, INPP5B, KLHL26, ATP6V1G2, SOX6, COL24A1, HSPA5, MRPS34, AGT, KHDRBS3, MTHFSD, TLX1,
OLR1, RPP40, KIF21B, KCNK2, DYRK2, HSPB8, SPPL2C, KCTD5, NOL4L, DEFB128, POPDC1, TACC2, STBD1, CNTNAP2, ARIH1, WDR91, NFATC1, GJB4, PHKG2, ANGPT4, CTDSP1, PCK2, DLX5, CDC73, CHRNG,
RAB5B, THBS2, CCDC28B, SOAT1, UBAC1, SNX12, WBP1, TBC1D24, PCDH18, CXCL2, MINAR1, PLXDC1, IL3RA, CMKLR1, AQP2, FBP1, PIAS2, SH3BP2, TMEFF2, BAMBI, ANKUB1, SPAG5, WFDC1, RBM12B, CCDC9,
RPS6KA3, ZNF780A, RPAIN, EIF2AK2, PXK, EPB41L5, ZCCHC8, USP9X, ZNF354C, APOM, PCGF6, APOA4, TLE5, CHRNB1, OSBPL10, SIT1, LZTR1, FGF21, C16orf95, VANGL2, VLDLR, JMJD4, POU3F1, SEPTIN11, IK,
SP8, DUSP13B, DIO1, NSMF, WDR24, CRACR2B, BPI, ADGRG5, VPS25, CD59, ARRDC4, TSR3, MYBPHL, EPB41, OGG1, TERF2IP, FXYD4, RCN3, CLN6, WDR74, MACROH2A2, GCHFR, SLC25A10, RLN1, NUCB1,
CDH15, CTSL, CYP26B1, BLCAP, THBS3, XKR8, CTSW, DGKQ, DECR2, SYNJ2, ZNF628, NCK1, MCF2L, C11orf52, CDKN2B, ATP1A3, IMPDH1, TBL2, HSD17B8, PSMD5, NLRP3, UBL5, AGTR1, CD3D, B4GALT2,
KRT14, PEX5, ATOH8, SLC16A8, SYT2, KRABD3, NME4, PRKAB1, PFN1, IGSF21, NCLN, HMGA1, PSMD14, SH3BP1, NAGS, CAPN5, DEF6, VSX2, CTXN1, ACOT11, DSC2, PBX2, MOSPD3, DBNDD1, OSBP2,
SERPINA3, MYBPC3, BLVRB, ARHGAP6, MYADM, P2RY6, THRSP, TUBAL3, ISCA1, HDAC11, MATN2, VILL, RABGAP1L, RPS6KB2, FOXC1, CDKN1C, PIGQ, P4HA2, LXN, SPAG7, GPBAR1, SPTSSB, FANCB, MBNL3, DNASE1L2,
EFNA2, HOXB2, ARHGAP45, HOXA9, CDCA5, ABCD1, MLYCD, NUP153, TMUB1, LSR, SRP14, RAB4A, TEAD3, KRT31, DPYD, DHX9, SENP2, TMEM143, PHKA2, KCNA1, TIGD5, RPUSD1, TTYH3

Gene list: SOX9-25088423-EMBRYONIC GONADS-MOUSE
Study: PMID:25088423
